Organism: Sus scrofa
Source: Gene Ontology annotations
Aspect: molecular function
Evidence codes: IBA biological aspect of ancestor; IEA electronic annotation

Genes annotated directly (2):
- GCN1 (GCN1 activator of EIF2AK4): enables, IEA
- PELO (pelota mRNA surveillance and ribosome rescue factor): enables, IBA; IEA

GO term: stalled ribosome sensor activity
A molecule that recognizes stalled ribosomes and initiates a signaling response.
Identifier: GO:0170011
Parent terms: is a molecular sensor activity
